Transcription factor: SMAD1 (SMAD family member 1)
Species: Homo sapiens
Database: ChEA3 tissue library, muscle
Content: genes co-expressed with the factor in samples of this tissue

Co-expressed genes (300):
NFATC3, PRSS51, PIK3R6, CASP8AP2, KIZ, ZNF518A, LMO7DN, YTHDF3, HAPSTR1, ALPI, ZC3H10, CAPN3, RP11-885B4.2, RP11-815J4.6, NR2E3, RP11-407P15.1, BP-2171C21.2, RP11-206L10.8, TPTE2P5, OR5BK1P, ZP3RP, PPP1R2, CCDC196, AC003958.1, KRT41P,
RP11-84A14.6, SPTLC1P1, RP11-23J9.7, SASH3, LINC00674, CYP4A26P, SIGLEC16, ZRANB1, HCG27, RP11-166N6.3, RP11-433C9.3, SIGLEC22P, MUC22, RP5-937E21.8, RP13-33H18.1, ADAM20P1, TBC1D14, RP11-73B2.6, RNASE2, AC004381.8, MRPL35P3, CTD-2285G11.1, MS4A15, RP11-1223D19.2, DEFB109B,
PPP1R2P1, UOX, RP11-505K9.4, REG3A, HSFY2, ENPP7P4, GLUD1P6, AC025263.3, GS1-600G8.4, TMEM247, MGAM2, CEACAM20, RP11-131M6.1, RNASE7, PDZK1P1, RP11-104G3.2, CTC-479C5.6, SPINK7, SIGLEC6, SAA2-SAA4, RP11-15B24.3, RP11-343C2.7, LMAN1L, ANKRD62P1, FAM25A,
RP11-466P24.5, RP11-294C11.9, RP11-236F9.2, RNF186, RP11-50E11.2, C3orf85, CPLX3, GIMD1, IGHE, OR7E101P, KRT18P12, ANTXRLP1, RP11-403I13.4, WHR1B, RP11-382B18.5, RP11-343C2.9, ENPP7P3, XX-FW81066F1.2, FAM25BP, AC144568.4, SRD5A2, RP11-586K12.13, RP11-848G14.2, MRPS6P2, CLEC20A,
RP11-346J10.2, RP11-322N21.2, PGBD4P3, PARGP1, RP11-204M4.2, CSH2, RP11-402G3.5, PSPC1P1, PKD1L3, AC092835.2, RP3-465N24.5, OR5H5P, CYP4F2, KIAA0040, INHCAP, TRDC, RP11-248C1.3, RP11-497H16.7, OR5BT1P, MT1X, GPR79P, TDH, DEFB109D, SFTA2, SPDYE18,
CTD-2313N18.7, C11orf97, ANTXRL, RP11-697N18.3, OR4N2, RP11-1221G12.2, HMGN2P35, PARP4P3, CTD-2547E10.6, PFN1P3, RP11-553K23.2, MALRD1, GJB4, TRIM26BP, RNY4P13, RCL1, VPS11, SNX18P26, RP11-440I14.4, RP11-403I13.9, RP11-262H14.11, RP11-369J21.13, DEFB131A, CSPG4P3Y, XXBAC-BPG32J3.20,
XXBAC-BPG181B23.6, RP11-741G21.1, TCL1B, PPP1R2P2, SNX18P2, HSD3B1, ATXN3L, RP11-303G3.6, HMGN2P27, RP11-69H7.2, RP11-141C7.2, FAM187B2P, RP4-614O4.11, OOSP1, CSPG4P4Y, RP11-508N22.9, IMPA1P1, SPAAR, GRAMD4P2, ACR, KRTAP5-2, AC090958.5, HLA-DRB6, RP11-274B21.13, AC243587.1,
HMGN2P5, RAB28P5, LINC00431, NME2P1, RP11-746M1.8, AC005779.2, AL365273.1, AP002884.2, PRSS2, HMGN2P20, RP11-322E11.6, AGAP5, HEATR4, RP11-141C7.5, SMIM2, AC131097.4, OR4A40P, KCNJ13, RP11-27I1.4, RP11-529I21.2, IFITM4P, RP11-213G2.1, RP11-157L3.6, RP11-613H2.1, LILRA3,
RP11-506K19.1, ACMSD, TRGV3, TM4SF19, RP11-192N10.2, RP11-486O13.5, OR2C3, ALPP, RP11-795F19.5, ASCL5, RP11-106M3.2, TEX21P, C20orf204, GOLGA8M, PGA5, CD99P1, ESRRAP2, CELF6, PARG, FAM74A3, CSPG4P5, RP11-402G3.3, MIPEPP3, MRLN, RNASE3,
RNF2P1, CTD-2666L21.1, AP005242.1, ATE1OSP, RP11-474N8.9, GHRL, RP11-672F9.1, CTC-250P20.2, ZFP92, UGT2B7, RP11-77K12.5, RP11-55J15.2, NPM1P23, ACKR5, AGAP13P, FCGR1A, RP13-228J13.10, OR8T1P, NBPF5P, TMEM61, SNRK, BP-2189O9.2, AC009120.3, DPPA2P4, GLUD1P2,
PTCHD3P1, RP11-335G20.7, HCG22, DEFB109A, FRG2KP, RAB40AL, RP11-403P17.5, POLDIP2, SMURF2P1, DNAJB13, RP11-96L14.7, AC007389.1, SYNJ2BP-COX16, CEP164P1, ZNF550, RP11-23J9.6, RP13-644M16.4, PGA4, FTCDNL1, AC005255.5, ABCB1, RP11-294C11.11, UBE2Q2P6, HOXA6, C1QTNF3-AMACR,
TPTE2P3, PPP1R2P6, RP11-6L6.2, CALHM6, CTC-295J13.3, PFN1P4, RP11-1223D19.1, TAS2R12P, C3orf86P, AC007283.4, RP11-81A22.5, ZNF778, LA16C-306E5.2, AC018804.6, SCAMP1, RP11-844P9.2, NUDT3, RP11-74M13.5, AC010547.9, TRGV4, RP11-145E5.5, DCP1A, ALDH3B2, ACOT6, RP11-119F19.4
